Organism: Homo sapiens
Source: PathWhiz, Enrichment Map gene sets

Genes (1):
rplS

Pathway: Oxytetracycline Action Pathway
Identifier: PW000361
